# HS742T

Organism: Homo sapiens
Source: Harmonizome dataset CCLE Cell Line Gene CNV Profiles
Set type: cell line
Association: gene-cell line associations by copy number variation of gene across cell lines
Measurement: copy number variation by microarray

disease: scirrhous adenocarcinoma (Cell Line Ontology, CLO_0004093)

High copy number (1):
- ZNF469 (zinc finger protein 469)

Low copy number (19):
LOC284632, TMEM132E, PLCB4, MTMR9, TYW3, PRDM6, CRYZ, GOLGA8B, STK10, SPRNP1, SYCE1, MYO5B, GOLGA8A, GRM7, LCE1C, GBP3, CNTN3, FRMD4A, CDC42BPA
